# N-(3-Methylbenzyl)benzimidazole

Organism: Homo sapiens
Source: Probes & Drugs

Targets (4):
- CYP11B1 (cytochrome P450 family 11 subfamily B member 1): cellular pActivity 6.71
- CYP11B2 (cytochrome P450 family 11 subfamily B member 2): cellular pActivity 6.51
- FTL (ferritin light chain): biochemical pActivity 4.4
- RORC (RAR related orphan receptor C): biochemical pActivity 5.1
